Gene set: Teratozoospermia
Species: Homo sapiens
Database: Enrichr library DisGeNET
Set type: genes associated with a disease
Resource: https://www.disgenet.org

Genes (18):
UBASH3B NECTIN1 AURKC BSCL2 CTCF ANXA6 CRISP2 PRM1 BRDT DPY19L2 FSHB IGF2 HSPA2 SERPINA5 PMS2 STAT3 PRM2 CFTR
